Compounds and their targets, Probes & Drugs
Organism: Homo sapiens

PD136744: EGFR (covalent; biochemical pActivity 7.17); ERBB2 (covalent; biochemical pActivity 8.62)
PD134735: EGFR (covalent; biochemical pActivity 7.19); ERBB2 (covalent; biochemical pActivity 6.94)
PD235243: EGFR (covalent; biochemical pActivity 7.19; cellular pActivity 7.19)
PD136115: EGFR (covalent; biochemical pActivity 7.2)
PD137167: EGFR (covalent; biochemical pActivity 7.2)
PD136756: EGFR (covalent; biochemical pActivity 7.2); ERBB2 (covalent; biochemical pActivity 8.21)
PD168187: EGFR (covalent; biochemical pActivity 7.21); BTK (cellular pActivity 7.68)
PD081364: EGFR (covalent; biochemical pActivity 7.21); ERBB2 (covalent; biochemical pActivity 6.2)
PD139991: EGFR (covalent; biochemical pActivity 7.22); ERBB2 (biochemical pActivity 7.11)
PD137610: EGFR (covalent; biochemical pActivity 7.22; cellular pActivity 6.45)
PD136683: EGFR (covalent; biochemical pActivity 7.23)
PD136922: EGFR (covalent; biochemical pActivity 7.23); FLT3 (biochemical pActivity 6.78); BLK (biochemical pActivity 5.28)
PD137606: EGFR (covalent; biochemical pActivity 7.23; cellular pActivity 6.29)
PD235245: EGFR (covalent; biochemical pActivity 7.23; cellular pActivity 7.23)
PD140005: EGFR (covalent; biochemical pActivity 7.24); ERBB2 (biochemical pActivity 7.42)
PD137195: EGFR (covalent; biochemical pActivity 7.25)
PD138659: EGFR (covalent; biochemical pActivity 7.25; cellular pActivity 7.92)
PD136703: EGFR (covalent; biochemical pActivity 7.26)
PD168177: EGFR (covalent; biochemical pActivity 7.26); ERBB2 (cellular pActivity 7.26)
PD137284: EGFR (covalent; biochemical pActivity 7.26; cellular pActivity 6.22)
PD136004: EGFR (covalent; biochemical pActivity 7.28); ERBB2 (covalent; biochemical pActivity 7.12)
PD136741: EGFR (covalent; biochemical pActivity 7.28); ERBB2 (covalent; biochemical pActivity 7.47)
PD137550: EGFR (covalent; biochemical pActivity 7.28; cellular pActivity 6.44)
PD137101: EGFR (covalent; biochemical pActivity 7.28; cellular pActivity 6.74)
PD136105: EGFR (covalent; biochemical pActivity 7.3)
PD139989: EGFR (covalent; biochemical pActivity 7.3); ERBB2 (biochemical pActivity 7.06)
PD140013: EGFR (covalent; biochemical pActivity 7.3); ERBB2 (biochemical pActivity 7.7)
PD168211: EGFR (covalent; biochemical pActivity 7.3); ERBB2 (cellular pActivity 7.3)
PD168192: EGFR (covalent; biochemical pActivity 7.32); BTK (cellular pActivity 6.63)
PD136995: EGFR (covalent; biochemical pActivity 7.32; cellular pActivity 5.88)
PD235251: EGFR (covalent; biochemical pActivity 7.32; cellular pActivity 7.32)
PD136088: EGFR (covalent; biochemical pActivity 7.32; cellular pActivity 7.47)
PD136666: EGFR (covalent; biochemical pActivity 7.33); BLK (biochemical pActivity 6.81); FLT3 (biochemical pActivity 5.5)
PD235256: EGFR (covalent; biochemical pActivity 7.33; cellular pActivity 7.33)
PD138758: EGFR (covalent; biochemical pActivity 7.34; cellular pActivity 7.34); SRC (inhibitor; covalent; biochemical pActivity 7.16)
PD136008: EGFR (covalent; biochemical pActivity 7.35); ERBB2 (covalent; biochemical pActivity 6.99)
PD137593: EGFR (covalent; biochemical pActivity 7.35; cellular pActivity 6.62)
PD137176: EGFR (covalent; biochemical pActivity 7.36)
PD137549: EGFR (covalent; biochemical pActivity 7.36)
PD136681: EGFR (covalent; biochemical pActivity 7.37)
